# isoproterenol

Organism: Homo sapiens
Source: Harmonizome dataset Phosphosite Textmining Biological Term Annotations
Set type: biological term
Association: protein-biological term associations by occurrence of biological term in abstracts of publications describing phosphosite on protein
Measurement: association by text-mining

Genes (63):
PRKAR2B, HDAC5, SLC12A2, RPS6KB1, MAPK1, LIPE, GNB1, ACACA, RPLP2, ADRB2, CACNB2, PRKAA1, PRKD1, CREB1, TRHR, AKT1, MTOR, TRPC5, CTNNB1, SLC8A1, NOL3, ARRB1, PLN, SCN5A, AQP5,
CAVIN1, HDAC4, PPP1R14A, DRD2, ACLY, PLIN1, ADCY6, ABCC9, CAMK2A, PPP1R12A, RYR2, PDE3B, ARRB2, RGS4, SRI, MYBPC3, GSK3B, FXYD1, EIF2B5, ADRB1, KCNQ1, PPP1R1B, CAMKK1, NTRK2, HSPB6,
GRK2, CACNA1C, KCNJ8, PRKAR2A, MAPK3, SLC2A4, GRIA1, SRC, GSK3A, MAPT, TNNI3, MYL7, SLN
